# positive regulation of epithelial tube formation

Organism: Bos taurus
Source: Gene Ontology annotations
Aspect: biological process
Evidence codes: IEA electronic annotation

Any process that activates or increases the frequency, rate or extent of epithelial tube formation.

Genes annotated directly (3):
- PIK3CD (phosphatidylinositol-4,5-bisphosphate 3-kinase catalytic subunit delta): involved in, IEA
- MMRN2 (multimerin 2): involved in, IEA
- FGF2 (fibroblast growth factor 2): involved in, IEA

Further genes annotated to more specific terms (3):
- GATA3 (GATA binding protein 3)
- SIX4 (SIX homeobox 4)
- SIX1 (SIX homeobox 1)

Identifier: GO:1905278
Synonyms: up regulation of epithelial tube formation; up-regulation of epithelial tube formation; upregulation of epithelial tube formation
Parent terms: is a positive regulation of multicellular organismal process; is a regulation of epithelial tube formation; is a positive regulation of morphogenesis of an epithelium
Regulates: positively regulates epithelial tube formation
Child terms with annotated genes: positive regulation of ureteric bud formation (3)
